Gene list: daudi (part 2 of 2)
Species: Homo sapiens
Database: Harmonizome dataset HPA Cell Line Gene Expression Profiles
Description: A immortal human blood cell line cell that has the characteristics: Burkitt's lymphoma. Sensitive to lymphokine-activated killer cells but resistant to natural killer cells. Back up culture of ECA3011. (Cell Line Ontology, CLO_0050991)
Set type: cell line
Association: gene-cell line associations by differential expression of gene across cell lines
Measurement: gene expression by RNA-seq

Low expression, continued:
LSM1, ETFBKMT, TIMM8B, METRN, MLKL, SLC38A12, NINJ1, KIRREL1, COX8A, CDR2L, PTGFRN, MRPL57, MFGE8, AQP1, MAFG, KIF7, FJX1, CBARP, PNMA1, SURF4, DBNDD1, SDCBP, SERF2, RNF125, C19orf25,
RBMS1, SH3BP4, MAPRE3, MXRA7, MITF, HSPA1A, DDAH2, RCN1, ATG9A, USP41P, ABTB2, LRPAP1, RARG, DENND11, TEAD3, LACTB2, NEU1, AAR2, ETHE1, CDC42EP4, CTNNA1, CORO2A, FOSL2, IFTAP, POMGNT2,
DTD1, PRKAG2, PCSK6, FBXO25, MAFF, GNPTG, PPM1H, AGAP3, MOV10, VPS37B, HSPA1B, CDC42BPB, ITGAV, RHOC, HJURP, ZNF283, DKK1, TSPAN12, TSPAN15, KLHL13, NPTXR, RIMKLA, GPR63, STRA6, CHRNA7,
SPRED1, CYP26B1, FAM20C, SCRN3, ESYT3, BMAL1, DKK3, CPQ, NGFR, ONECUT2, IL12A, TMEM51, PRR5L, ARMCX4, TNFRSF10D, GALNT12, SPTLC3, TTC38, NTNG2, MMP17, UCHL1, ZNF391, CTDSPL, ZNF891, CTIF,
RHOV, EFR3B, EPHB3, MPP3, TMC7, MLF1, ZFYVE28, NUDT19, USP51, CYP1B1, IL17RD, APLN, ZDHHC8, PPP1R9A, TENT5B, PCOLCE2, DNAAF4, P2RY6, LIPG, WDR35, PANX2, HAPLN3, TIPE3, HEBP2, FHIP1A,
HNRNPLL, RTL8B, GATA3, SLC49A3, TSPAN6, ZSCAN31, ASRGL1, GPRASP3, ASPNAT, DUSP8, STAT4, GABRE, LGALSL, RAPH1, ARHGAP10, OSBPL1A, CRYBG3, DDX60, SDHC, MAGI3, DOCK5, B9D2, PSEN2, TBC1D16, ITM2B,
ABHD12, CCDC85C, GPRASP1, PCCA, OCRL, C12orf57, TMEM43, FBXO44, SLC31A2, MGST3, ARID3A, BLVRA, OPHN1, GOLM1, GDAP2, STK11IP, FNBP1L, RHEB, ACD, RNF130, TCTN2, F2R, IQCE, TOM1L1, ID1,
RIN3, PORCN, C2CD2, DRAM1, IGF2BP2, ANXA5, SPAG4, JMJD7, MAN2C1, LOXL3, FOS, TRAK2, BMAL2, THAP2, H1-2, GFER, CRIPAK, SELENOS, TPM1, ELOC, WDFY1, MLXIP, ATP6V1D, MORN2, RAP2B,
NAA35, ADSS1, ANO10, DUSP6, METAP1D, ACVR1B, HYAL2, SMAD7, LRP12, CRISPLD2, HSPA4L, RMDN3, SNURF, RAB5A, MIB2, ABCC10, BCAS3, MATN2, DCBLD1, SERPINH1, STAT1, PARVB, ZNF362, C1orf122, ARL4A,
SEPTIN11, TXNRD3, PGAP6, SLC35F6, TPM4, MAP3K6, OSBPL5, CLBA1, EMP2, MGAT4B, TIMP2, GPKOW, IRS2, S100A11, UFSP1, NPEPL1, GLB1L, GCSH, BRI3, ANXA2, LSS, RBIS, VPS39, ARL4D, RAB23,
TMCO1, ADM, NOL3, WASH4P, DAB2, WSB2, SPIN2A, HYAL1, DHRS3, DPY19L4, HDLBP, S100A10, ABCB6, ASS1, YIPF1, TEAD4, SLC35A2, DYNLRB1, MTMR11, GPR161, ZNF778, DHRS11, COX16, ALS2CL, SEC23B,
CYFIP1, GOLGA7, SNX16, ATG4B, ADD1, CCDC87, AASS, HGS, TRNP1, TMEM179B, LGR4, TRIP12, ELMOD3, CTXN1, USP40, MYO5B, USP18, EOGT, C1orf159, SEC11A, DNAJA4, SPIN2B, RPS6KL1, TRIM17, PODXL,
ZNF774, CHST7, ZNF461, RIPOR1, ACOT9, SMARCA1, AP2A1, DCUN1D4, SLC51A, IFFO2, BOLA2, WDR44, ADCY9, DENND5A, TPST1, PLCB3, TBC1D3B, C5orf22, SUOX, CEMIP2, MORC4, MICAL2, CST3, MGST2, STRC,
SORBS2, FKBP1B, MACROH2A2, SPATA17, ABLIM3, CTAGE8, CTSF, AMN, GEM, SCML1, CNKSR3, CTAGE4, RBFOX3, RND2, EBF4, CMTM8, CEACAM19, CIMAP3, MGAT5B, ARMH4, LAMP3, CCNO, CBR3, WNT9A, ZNF404,
LOXL1, SLIT2, SLC2A10, CFAP54, PLAAT3, CAP2, BFSP1, DLL4, DZIP1L, H2BC8, FBXO2, MORN3, SLC30A3, PERM1, GSTM3, OSR2, PNMA2, CNTNAP3, POPDC1, GPR162, CARD14, ZNF284, SLC22A17, NKX3-1, FOXD1,
NPFF, PTPRN2, PXDC1, CCDC40, HSPA12A, LEKR1, BATF3, ARC, ZNF703, RAB4B-EGLN2, ZDHHC24, TRIP10, ATP6V0C, MACF1, CSNK1A1L, OST4, MOCS1, TAF10, CFAP126, SORT1, PROSER2, RRAGD, RFNG, NFIC, MARCKS,
HELZ2, OPTN, SYNJ2BP, MICALL2, MRPS18A, CFLAR, DSG2, TMEM59, GALNT11, SMIM5, DYNC1LI2, LIN52, ECI2, KREMEN1, MATCAP2, BCAP29, BTBD3, PERP, FAM174A, TBKBP1, ZNF226, FAM13A, PEX39, GIGYF2, NDUFB1,
GPX1, IL13RA1, TTYH3, HBEGF, NHSL1, FZD7, MCOLN1, HEATR6, RAB3IL1, SORBS3, MUC1, BSG, AHR, APMAP, RNPEP, SRA1, QSOX1, SPATA33, PTPN3, ZBTB46, RAVER2, L1CAM, CD58, RLIM, RGS5,
CADM4, CHPF2, DDA1, PTGR1, TMEM106B, SH3YL1, CDH24, ANTXR2, VASH1, RAPGEF3, RRAGA, FECH, AP2S1, KLF5, UNC13B, MTURN, PLBD2, TMEM45A, POFUT2, STC2, CD276, CMTM4, SUMO1, NFXL1, RAB4A,
TOR1B, DNM1, GPAT3, EXPH5, RPEL1, GNG10, NIPAL1, CCDC80, STMN3, LRRC8B, NGRN, PKP3, TTLL5, TMEM175, EXOC3-AS1, NUDT13, PKN3, SS18L1, PASK, NEURL1B, PROCA1, PLEKHA4, CYB5R3, SHTN1, FCGRT,
RNF2, YIPF4, LAT, H2BC11, C1orf54, PCYT2, TRABD2A, DOLK, AKT1S1, MYO6, NPR3, PPP1R26, QNG1, LDLRAD3, UNKL, CD63, TMEM17, CIDEB, TMEM167A, VWA1, ANXA11, ANKRD18A, RHBDD2, KIF13A, FAM222A,
PGM2L1, FLCN, TWSG1, CMTM3, ALG12, KDELR2, ATG4D, PLOD3, ANKAR, RALB, ID2, HIC1, KAZN, LYPLA2, ERI2, SCOC, CASKIN2, TCAF1, RAB1B, CHD1, P3H2, RSPH9, MECOM, AP3D1, VPS52,
ARHGEF19, RAB5C, SLC75A1, MYH10, ZNF32, PELO, EPB41L5, OSGIN1, TBC1D3H, PEX7, STK36, MPV17, SPTBN2, PLA2G4B, CBY1, AAMP, TGFA, PKIB, ZBTB47, EXD2, ASB6, EPAS1, ACY1, CASP8, AKIP1,
MBOAT7, TMEM185B, ZNF74, CFD, MTARC1, NKAIN1, CEND1, DYNC1I1, ADCY1, MEIS3, KCNJ5-AS1, EEF1A2, HSD11B2, TMEM169, SLC4A3, IGSF9, ZNF841, PLLP, RNF128, ALKBH3, CDK20, FBP1, DCLK2, DLL1, ADORA1,
PHLDA2, KCNK5, LRRC49, PALM3, TFAP2C, ERFE, DUSP23, ME3, CHRFAM7A, NAP1L5, POTEI, GXYLT2, CHAD, ASAH2B, ADAM21, ZNF619, LHX6, FIBCD1, HYDIN, LRRIQ1, SH3RF2, TUB, ARHGEF16, CRPPA, KIAA0408,
GHRL, VEPH1, PCDHB5, C5orf63, DHDH, THAP10, CELF5, OGDHL, SOX9, LURAP1L, PRTFDC1, GJA9, ABTB3, TNFRSF19, LRRC3, CYP2S1, CHURC1-FNTB, LMTK1, TSPAN2, SHROOM2, USP43, ELOVL4, ZIC2, TNFRSF11A, CLCC1,
ADIRF, TERF1, AGAP1, WDR45B, ERCC2, CTSA, ZNF496, AKTIP, GLB1, AMACR, ATP7B, FAM114A1, LINC01465, RUSC2, ANTXR1, CDC42BPA, TXNRD2, FZD4, ZYX, POC1B, CDC34, OSGEPL1, PAIP1, SHARPIN, CIRSR,
IFT56, ZNF514, PDLIM1, AGMAT, IGSF3, ST7, DDN, BZW1, DISP2, OXCT2, TMEM145, NUDT16, KLHDC8B, NDRG2, SLC35B1, TGIF1, ZBTB4, SNTB1, PTPN14, PROS1, ZCCHC24, B3GNT5, APP, GLIS2, RELCH,
LAPTM4A, SIX4, IFITM3, H4C15, ARL4C, NOTCH2, SLC39A4, ZNF221, PLOD2, ATG14, SDC1, CMC2, TMEM217, S100A4, CXCL16, TFAP2E, SERPINB6, PCGF2, SLC39A7, NIBAN1, SIRPA, H1-0, ATRAID, TM4SF1, DLG3,
NQO1, EVI5L, CDK16, ATXN1, DNAAF8, TMEM144, PPIC, FAIM, SEC23A, CNPPD1, CRYL1, SOCS3, CTSL, FBXO6, PSMC4, NDUFA6, DEAF1, COMMD4, TMEM115, ELOVL7, KAZALD1, TMEM222, MGAT4A, SIRT2, H2AC18,
PCGF1, SSPN, DALRD3, AGTRAP, BAIAP2, EFHC1, CABLES1, CCNDBP1, ZNF512B, FNTB, ABHD8, PAK6, MISO1, MAML1, PIP4K2C, PVR, PSAP, NR2F1, RNF114, MAOA, AMDHD2, CLU, SORBS1, SVIP, SELENOO,
RTN4RL2, NDUFC1, ANKRD42, CAPN10, CEP170B, SHANK3, PLIN2, CDIN1, STKLD1, ADM2, TRIP4, FOXC1, SEMA4C, CCDC149, PAFAH2, TANC2, KRT10, EEF1AKMT3, ELOA, DUSP3, RAB32, BCORL1, BEX3, FUT4, BHLHE41,
TNS2, ADCY6, ABCA2, AKAP12, VLDLR, MYO1B, WWC1, ENDOG, L3HYPDH, FERMT2, TMEM184C, MED12L, REEP3, IL6R, POGLUT2, TOM1, TMEM54, MCF2L, ZNF513, CRIM1, NOP10, PRKCZ, TNFRSF1A, ASAH2, AKR1B1,
STAT3, SPATS2L, MRPL33, TBC1D12, ZNF621, IL6ST, NIF3L1, KIAA1191, SYNGR1, SORD, LAMP1, H3C15, ZNF114, HOXA10, FLRT2, YBX2, FUOM, NR5A2, MORN4, SCUBE2, PTHLH, SFRP1, IL18, HOXD8, TDRD12,
KLHL41, FNDC10, GRIN1, ARHGAP28, MATN3, JHY, ZNF474, PDGFRA, POTEJ, CYP2J2, IRX3, BMP4, PRDM12, SLC44A3, LARP6, LONRF2, COPZ2, KCNE1, GNAO1, INA, C19orf33, TUBB8, UCN2, COL8A2, CRACDL,
ZDHHC1, PLXDC2, PPARG, MEGF6, PKDCC, CRYAB, SLFN12, TMEM92, WSCD1, SLC16A5, GGT5, MLPH, HOXC9, S1PR3, HACD1, SLC9A2, TBX3, ID4, WIPF3, NOXA1, TOX2, CNTN1, LAMA1, LY6K, ANO1,
MYZAP, ARHGEF35, ELOVL2, ELOVL3, C2orf72, BEND7, ELFN1, ANAPC11, LMNA, ETV3L, OSBPL2, SLC37A3, COL6A1, FAM171B, IFITM10, ZFAND3, P4HB, IGF2R, ACBD5, KCTD12, H3C14, EGR1, PET100, ELOVL6, IQSEC2,
AKAP7, MIMS2, RPS6KA4, INF2, SH3RF1, NFIX, ETV2, CYB561, ATG13, MPDU1, UQCC2, RPE, MAPKBP1, PGP, SHISA4, WDR37, GOLGB1, NPHP3, CD44, SVIL, TMEM79, CNTD1, FNDC3B, LRP4, GNA12,
PLD1, IGFBP2, GALNT2, BRF1, ARHGEF17, TVP23C, ZNF358, NRBP1, ANLN, SDSL, CTDSP1, UCK2, KCNK6, HDAC4, GNS, P3H4, SPSB3, HOMER3, FAM174C, DDX60L, CASTOR2, DNAJB6, NDFIP2, ARHGAP29, SUMF1,
SDC4, DRC4, CSNK1A1, FARSB, ZP3, ZFYVE1, SMAGP, GATA2, GPN2, GRTP1, NHSL3, DNAAF9, DNM3, SASH1, ROGDI, TBC1D20, DTYMK, CRMP1, TMF1, RAB40B, CEBPA, SPSB2, NEIL2, GNAQ, CTNND1,
FAXDC2, EFNB2, VPS16, STYXL1, PLXND1, ACADS, ISCU, IER5L, SNRPN, HSPB1, PCDHB13, ATP5F1E, SSBP3, CLDN7, ACSL3, SCML2, FHOD1, PPIL3, ELL2, GPR108, MEIS1, NCS1, AGFG1, PTPN21, PLEKHF1,
ENPP1, ZNF155, COLQ, GNG12, RAB1A, SNX33, SPEG, CTSD, PEDS1, ALDH7A1, OXTR, PLXNA1, OTUB1, STRA13, SPSB1, KLF7, TNFAIP1, TSSK3, DOK4, FCSK, CDC14A, RNASE4, DNAH14, KLF4, MYADM,
PRRT2, GPR137C, ME1, EHD2, AZI2, SH3GL1, SPRY3, VCL, SLC30A7, PLAU, PIP5K1C, CNNM2, SLFN13, RAB15, PXMP4, FBLN1, MORF4L1, PLSCR1, TGFBR3L, TMEM151B, RGS12, DLEC1, NPM2, SYT2, DNAAF11,
RASL11B, CRISPLD1, AADAT, ATRNL1, EVA1C, CCDC3, MCIDAS, CDRT15P3, FAM47E, CDC50B, ARMCX1, MLC1, TRAM1L1, SYTL5, ZC3HAV1L, RARRES1, SPIN3, SNAI2, SDK2, MRC1, PTGS2, DTNA, PCDH7, H2BC9, OLFM1,
HES4, ZNF469, FOXA1, TINAGL1, CPNE8, SLC16A14, INHBB, ZNF285, CAMKV, SIX2, GJA3, HNF4G, P2RY2, SECTM1, CACNA1G, C3orf80, GAS1, ULBP2, BRSK2, RBMS3, NGEF, DOK7, FPGT-TNNI3K, ROPN1L, PRKAA2,
CHM, NDUFB4, H4C14, RECQL4, PALM2AKAP2, RNF40, FKBP14, ARHGEF10, MUSTN1, FARP1, PPARA, FADS2, SLC6A9, PRR5, STK25, OVCA2, WWC2, MAP7, ALDH1L2, NR2F2, FAM89B, ADGRG1, BORCS8, MAPK8, SOCS6,
LMBR1L, FARP2, ERRFI1, MARCHF2, FBXO28, ARHGEF12, GPR3, ZNF550, TNPO2, HK1, ZNF133, SEMA4G, AVPI1, EVI5, ATP6V0A1, IRAK2, MAGEH1, NDUFC2, TXNDC17, SECISBP2L, CCN1, GJC2, SMUG1, TRIQK, YIPF3,
ODR4, CEMP1, DRC9, FRMD4A, GOLGA2, CARD19, DLX1, LGALS3, DHX57, TOLLIP, NBR1, HACE1, ATP5ME, GPR137B, SAMTOR, ADRM1, ANKEF1, C19orf53, TARS1, PHTF1, PPP1R7, IFT52, VPS26B, TGFBR3, MFN1,
EVA1B, BID, H2AJ, SERINC5, VASN, LMAN2L, MX1, SRGAP2, PLEKHB1, RUNDC3B, ZBTB17, LGALS1, C1orf56, SLC31A1, RDH11, LTBP3, PANX1, RTL6, FAM177A1, DHRS7B, CMTR2, MOB3C, RRAGB, BIVM-ERCC5, GTF2A2,
GAS6, CDC14B, FBXW5, PTPN12, SEMA3C, CDS1, JARID2, CCDC180, GAB1, SERPINB1, LIN7B, KNSTRN, CHST3, MOSPD3, SMG5, DPCD, TBXAS1, MICOS13, INPP1, VWA5B2, RPP25, GCAT, ARID5A, FHL2, ZSWIM8,
IRGQ, HHAT, ABHD2, TTC28, ATP6V1G1, ATP6V1E1, FAM32A, DCUN1D5, IRF7, PEPD, CSTB, ATF7IP2, PLEKHH3, LIFR, PCTP, ADAMTSL5, CD59, IGF1R, GJD3, QDPR, ZNF875, FZD6, SGSH, PIGS, PARD3,
RAB6C, VPS9D1, FSCN1, ARFGAP1, STOX2, GALK2, NRIP1, CIB1, NDUFB7, GAREM2, ITGB8, STX3, CTPS2, MED15, TRIM6-TRIM34, AGAP7P, FZD5, TMEM63B, HADHB, DIP2A, WDR27, FMNL2, OTX1, DPH3, ZNF112,
ENO4, MGP, FLRT3, LYPD1, H1-3, GLRB, GADD45G, FANK1, RHBDL3, SNCG, PCDH18, KCNN1, SORCS2, MUC13, CDH11, CDH13, CREG2, CALB2, CEP15, GSTT2B, EREG, EDNRB, ELN, PDGFRL, JPH2,
JPH1, FAM182B, MMP16, DNAH5, SPDEF, SMCO2, TENM2, GSTT2, ATOH8, FAXC, KCNIP3, B3GALNT1, NOTUM, ABCG4, CXCL3, SUSD4, HENMT1, MID2, CACNA1H, DCDC1, ARK2C, DDO, FAM241B, MYO7B, ANOS1,
CLDN9, TRIM67, SERTAD4, KCNG1, ARHGAP8, AMPH, STYK1, ADGRB1, EGF, PIWIL4, ZFP2, DMKN, PNPLA3, GDF1, LRRN4CL, RGMA, KIF26A, PLCD1, DNAAF19, CSF1, ZNF768, PCYT1A, STX11, NME4, BROX,
LIMA1, FGFRL1, SYDE2, PNPLA2, SYS1, DNTTIP1, RAB11B, PLAT, BAMBI, FLNA, PRAF2, TMEM187, NAAA, SERPINE2, POMZP3, ZFP30, IGHMBP2, ZBTB42, TDRD7, ATP6AP1L, PTPRH, ZNF2, TCAF2, SOWAHC, OTUD7A,
LRRC17, MAIP1, MIA3, SLC9A5, RTN4, RAB6B, NUDT12, KITLG, KLF9, ELMO2, ZNF490, ARF1, CCDC9, VPS26A, RAB24, ZNF836, ADGRG6, TCEAL3, BBS5, ETV1, SEPTIN10, RFFL, MKS1, RRP36, GARNL3,
IFT81, CHN1, TMEM150A, H2AC19, NECTIN2, PHLDA3, ERGIC3, C1orf115, RUSC1, MSRB3, DNAJB1, CDIPT, HPF1, PMP22, RAPGEF4, IFRD1, HHIPL2, MFAP3L, DEPDC1, EVC, EXOC7, TRAF7, PTPRK, RAB13, ROBO1,
DUSP12, ST3GAL4, RNF149, ETV5, AKR1C3, PIK3R2, CCDC71, TMEM230, FST, DUOX2, IL1R1, TNFRSF12A, AFAP1, TMEM127, RTKN, ZNF687, IP6K1, DOCK6, ACVR1C, IKZF4, INPP5A, EPPK1, TMUB2, PRSS36, NADSYN1,
CCR10, ACAT1, TACSTD2, ANKRD6, TBC1D3C, DLGAP4, SUMO3, PLXNB3, VKORC1, NDUFB3, ERG28, SLC66A1, MED29, INTU, DGKG, POLL, FGFR3, PCED1A, AKAP8L, GABARAPL1, PDE3B, SLC12A7, BCL2L2-PABPN1, CLMN, IFT20,
FRS2, TAMALIN, TMED3, ILK, XYLB, TMED4, ZNF234, MAP4K3, IFT74, NICOL1, TUBB6, KHDRBS3, CUL7, NME7, ZNF354B, CRELD2, CFAP263, PRR19, TMEM181, ZER1, PHLDA1, FN3KRP, HEXIM1, UQCRB, TMEM44,
DAP, ZNF256, RAB3D, SKIC2, EPS8L2, SURF1, NHERF1, IFT70B, KRT8, GPR39, DOCK1, TNIK, BIVM, TFCP2, HOXA11, ACSS3, PCSK9, ZNF418, POU4F1, IGSF10, ENTPD8, INHA, ENOX1, PHYHIP, RNLS,
CCN3, LRRC4B, NAP1L2, SCN3A, EPN3, RTN4RL1, HUNK, TEX56P, PITX2, EYA2, FXYD6, SCIN, VEGFC, DNAH2, RBPMS2, IL18R1, PRDM8, ABCA4, KCNE4, PRLR, FBLN7, TAL2, FAM131B, COLEC11, RBM11,
LILRA6, P2RY1, ERBB4, GDA, FIGN, HOXC8, ZIC5, PRSS16, TLR2, SH3TC2, PRR15, GLI2, ASIC4, GYG2, GATA6, GPR37L1, BDKRB2, PROC, ZNF229, GPR37, AK5, CACNG4, VIM, CD99, NME3,
MPV17L, CDCP1, MYO15B, SLC38A7, CCDC152, ATP6AP2, C16orf46, H2AC11
